# azurophil granule lumen

Organism: Sus scrofa
Source: Gene Ontology annotations
Aspect: cellular component
Evidence codes: IEA electronic annotation

The volume enclosed by the membrane of an azurophil granule, a primary lysosomal granule found in neutrophil granulocytes that contains a wide range of hydrolytic enzymes and is released into the extracellular fluid.

Genes annotated directly (1):
- PRTN3 (proteinase 3): located in, IEA

Identifier: GO:0035578
Synonyms: primary granule lumen
Parent terms: is a vacuolar lumen; is a secretory granule lumen; part of azurophil granule
